# BL5118 (PAK1)

Organism: Homo sapiens
Source: Harmonizome dataset NURSA Protein Complexes
Set type: protein complex
Association: protein-protein complex associations by identification of protein in complex recovered using IP-MS
Measurement: protein complex by immuno-precipitation followed by mass spectrometry

Genes (406):
ELOC, CAND1, PDCD6IP, RPA1, YWHAG, SFPQ, NONO, HSPA2, MSH6, WDR36, BHLHE40, RAD51AP1, MAD2L1, MED30, MYBBP1A, GMNN, HMBOX1, MYO15A, PDS5A, ZC3HC1, CPSF6, DDX5, GTF3C4, CBX3, TTK,
RAVER1, FLYWCH2, RACGAP1, TAF9, IPO5, TPX2, CLASP1, PATL1, AKAP8L, PHGDH, KIF22, HSP90AB1, CDCA5, INO80, GIT2, INPPL1, RFC1, CCT6A, CLASP2, PIAS1, U2SURP, BLM, CUL4B, RFC4, PLIN3,
G3BP2, ARF5, PAK3, TRIP13, ARHGEF7, GATAD2B, DIDO1, MYH9, RBM17, ORC4, PRDX6, TUBB2A, DDX39A, HSPA8, DSP, KIF23, API5, MTPN, HNRNPLL, HDAC1, ZDBF2, ELF2, DDX41, PRC1, HSPA5,
RAD21, CCT2, SMARCA4, ANLN, S100P, EP400, MOB1A, DDX19A, ELAVL1, FOXJ3, TARDBP, CNOT7, EEF1A1, PRPF19, NOLC1, EXOSC6, SF3B3, ACTG1, LRRN1, SYDE1, KIFC1, HDAC2, PHF8, RAN, HSPA1B,
CHD8, PAK1, CTTN, KANSL3, GTF3C3, SMC1A, UCHL5, TAF8, HNRNPU, ETS2, SEPTIN6, GATAD2A, ARHGEF6, UBTF, KHDRBS1, RCOR1, ACTG2, FEN1, SRP68, VIM, FLYWCH1, TRUB1, UBA52, MKI67, RPS8,
SP1, HDLBP, ARID1B, TAF10, AAR2, RAD50, HSP90B1, ENO1, NCAPG, CNOT2, COPZ1, GTF2I, ZNF395, EXOSC10, PFKP, DDX17, HNRNPK, DDB1, DHX15, SYMPK, PUF60, KPNA4, ACTL6A, ABCF3, HELLS,
ZNF3, ARF3, NPM1, PRUNE2, ELOA, DCD, RRP12, NFATC2IP, DNM3, TOP2A, NACA, TRRAP, POU2F3, U2AF1, TKT, SEPTIN9, RNH1, NKRF, DDX3Y, TOX4, ELOB, NUP160, CHTF18, MTA2, KPNA1,
HSPA6, RANGAP1, RBM4, DDX46, EIF3H, RGPD8, DMAP1, MRGBP, RBM39, EHD4, EIF4A3, NOP56, RFC2, WDR82, SMARCB1, SNRPF, PPP1CB, NIBAN2, NDRG1, DNAH2, H2AC7, C19orf47, TADA3, NOP58, SKP1,
TFIP11, GTF3C5, ZBTB7B, RPRD2, PRDX1, CEP170, SMARCC2, PRPF31, DDX3X, LAS1L, EIF4A1, CNOT11, HNRNPD, DDIT4, EIF4A2, PSME3, TRA2B, UBE2S, YAF2, POLR2H, EHBP1L1, FUS, PRPF6, PARP1, EIF3C,
TUBB6, KDM1A, CCAR2, FIP1L1, NUP133, SYNCRIP, NUMA1, HSPA1L, RUVBL2, DDX42, NACC1, ZBTB21, AP1S1, TOP3A, PTBP1, CALM1, RXRB, PRDX2, SNRPA, TTF2, HNRNPM, FBXO28, KNL1, CPSF1, TUBA3E,
AHCTF1, CDK9, HNRNPF, INO80E, TRAFD1, MSH2, MAD1L1, HSPD1, TOP3B, POLR1C, PPIL2, RUVBL1, SPACA7, NCAPD3, PLEKHG4B, TRIM28, PCBP3, HSF1, TOP1, WIZ, PDXDC1, PRPF40A, PGK1, CCT4, MCRS1,
KPNA3, XPO1, MLH1, PSMC6, GRB10, DDX47, YWHAZ, MAP2K1, KNSTRN, TK1, RANBP2, MED29, HNRNPR, CTNND1, KIF11, RBM14, NUP107, CCT3, TUBB4B, SART3, POLR1E, CSE1L, LRRC40, POLR1G, TBC1D4,
PSMC2, DDX56, ANXA7, ALYREF, SHC1, ZNF318, XRCC6, SMC3, WTAP, CTNNA1, KLF16, ANAPC7, TAF5, TUBA1C, EEF1A2, KPNA2, ARL1, CCT5, PAF1, ATXN10, HNRNPH1, WRNIP1, PCBP1, TAGLN3, RBBP7,
CNOT3, RBBP5, ASF1A, SMARCA5, HNRNPL, NUP62, MTA1, SPAG5, PPIA, MATR3, TUBB, FNBP4, TUBB7P, TMPO, TFPT, TCP1, NUDC, NBN, HSPB1, CHERP, DDX52, RBM10, POLR1B, POLDIP3, PNO1,
EIF4G1, DPF2, NELFB, PCBP2, GIT1, ELF1, ATP6V1H, TNIP1, COIL, GAPDH, CNOT1, RPLP0, XRCC5, H4C1, HAGHL, NUCLEOLIN, HLTF, CDT1, PAK2, RBM25, IQGAP1, PKP3, NELFA, TCOF1, NUP153,
TENT4A, CCT8, MAGED2, FAHD1, CCT7, DDX54, POLR1A, RBM15, ARFGAP2, LMNA, TGIF2, DNM2, KIF2C, PRKDC, C4B, RNF213, RFC3, FANCI, GTSE1, TAGLN2, BACH1, NTPCR, NSUN5, PEBP1, HSP90AA1,
NDRG3, LUC7L3, HNRNPA1, PABPC4, ACTR5, RIF1
